Organism: Homo sapiens
Source: Enrichr library Rummagene signatures
Set type: gene sets mined from supplementary tables of open-access papers
Resource: https://rummagene.com/

Labelled down (107):
PBXIP1, COL4A1, CTDSPL2, FGF2, IFI30, F11R, VLDLR, PKN1, FUCA1, APAF1, EEF1A2, RREB1, UBR1, LSS, LRRC57, HOMER3, PIKFYVE, FLYWCH2, NDRG2, DCPH1, RNF126, SELENBP1, RTL8C, MPP1, GNG10,
REEP6, ABCC4, GCHFR, SLC4A2, ATP7A, CIB1, CA5B, PTDSS2, PCBD1, KIF13B, SCD, DGKA, OTUD4, NFIC, THEM4, CDCP1, FAM234A, SLC75A1, BCAM, UBB, TARBP2, PTGS1, ELMO2, BPHL, GNAS,
STXBP1, PPAT, COL17A1, FASN, ACACA, GMDS, SSH3, COX11, FUCA2, WIPF2, CNP, LYPLA1, TNFRSF10B, PDLIM5, MARCKSL1, TESC, DST, SIRT2, USP14, CKB, DDAH2, BAK1, PEG10, PLD3, CREBBP,
CEP97, EPN2, MVP, ORMDL3, OTUD7B, EIF4G3, ZCCHC17, ABHD6, FHL1, TNFRSF10A, ACSL4, ADAM15, TNFRSF10C, GPT2, CDC50A, DHRS3, CCDC134, RTL8A, GAMT, TNFRSF10D, BACH1, RTL8B, SLC44A2, PAFAH1B3, MPST,
BCAT2, ARHGAP45, FBN2, PRSS56, ARHGEF10, NEU1, LTN1

Gene list: PMC6233205-41467 2018 7185 MOESM4 ESM.xlsx-a Downregulated Proteins-A List Of Significantly Down-Regulated Proteins
Study: PMC6233205
